Organism: Danio rerio
Source: FishEnrichr library Anatomy GeneRIF Predicted zscore
Set type: genes predicted for the term from their co-expression with genes already linked to it

Genes (37):
gpr151 scube1 cnr1 gdnfa vgll4a ghsra mmp11a vcanb slit1a nphs1 mul2 sox6 fgfrl1b jag1b fgf23 smad3a emx3 draxina hsp70.3 rxfp1 cyp19a1a zic3 sim1a galr2b pth4
prdm1a fbln1 mef2cb fgf1a neurog3 npas4l pcdh15a nr5a1a tgfb1a atf3 and2 fgf5

Set: ventral telencephalon
